conversion of seryl-tRNAsec to selenocys-tRNAsec
Gallus gallus, Gene Ontology annotations

The modification process that results in the conversion of serine, carried by a specialized tRNA(ser) (which can read a UGA anticodon), to selenocysteine.

Identifier: GO:0001717
Parent terms: is a charged-tRNA amino acid modification
Aspect: biological process
Evidence codes: IEA electronic annotation

Genes annotated directly (1):
- SEPSECS (Sep (O-phosphoserine) tRNA:Sec (selenocysteine) tRNA synthase): involved in, IEA
